# positive regulation of histone H3-K4 methylation (GO:0051571)

Organism: Rattus norvegicus
Source: miEAA, GO Annotations indirect mature

microRNAs (5):
rno-miR-29b-3p, rno-miR-146a-5p, rno-miR-290, rno-miR-29a-3p, rno-miR-200a-3p
